Compound: Fructose-6-Phosphate
Species: Homo sapiens
Database: Probes & Drugs

Targets (5):
- TALB: substrate; covalent
- TALA: substrate; covalent
- TAL: substrate; covalent
- FBP1 (fructose-bisphosphatase 1): inhibitor
- FBP2 (fructose-bisphosphatase 2): inhibitor
